Organism: Homo sapiens
Source: Harmonizome
Sets of proteins targeted by drugs by data aggregation

AR (FLUTOLANIL; A member of the class of benzamides, obtained by formal condensation of the carboxy group of 2-(trifluoromethyl)benzoic acid with the amino group of 3-(ispropyloxy)aniline. A fungicide used to control a range of pathogens especially Rhizoctonia spp. on rice, turf and other crops. (Chemical Entities of Biological Interest Ontology, CHEBI_81792))
PIM2, PIM3, PIM1, JAK2, BRAF (AZD1208)
RGS17, HSP90AB1, IL1B, HSP90AA1, TNF (CELASTROL)
BRAF (BRAF INHIBITOR)
NOP2 (TOPOISOMERASE-I INHIBITOR)
APEX1 (APX-3330)
ALOX5, PTGS1, PTGS2, PPARG (BALSALAZIDE DISODIUM)
HIPK3, CSNK2A2, CSNK2A1, DAPK3, PIM1, YES1 (SILMITASERTIB)
APLNR (CMF-019)
FTO, ABCB1 (BISANTRENE)
C5AR1 (AVACOPAN)
ADORA1, ADORA3 (CP608,039)
SLK, BTK (RN486)
ESR1, ALDH1A1, NFE2L2, CYP3A4, AR (ACETOCHLOR; A monocarboxylic acid amide that is N-phenylacetamide carrying an ethyl and a methyl group at positions 2 and 6 respectively on the benzene ring while one of the methyl hydrogens as well as the hydrogen attached to the nitrogen atom have been replaced by a chloro and an ethoxymethyl group respectively. (Chemical Entities of Biological Interest Ontology, CHEBI_2394))
OXTR, AVPR1A (SSR126768A)
ADORA3 (LUF6000)
AR (BROMEBRIC ACID)
TG, ADRB1 (ACEBUTOLOL HYDROCHLORIDE)
GPR55, ATXN2, GMNN, CYP3A4, AR (FENDILINE HYDROCHLORIDE)
CRHR2, ADRB2 (BRONCHODILATOR)
ABCC1 (NAXTARUBICIN)
CNOT3, ASNS, NFATC2, GRIA1, CYP3A5, ABCB1 (ASPARAGINE)
ACE (LISINOPRIL; A dipeptide that has formula C21H31N3O5. (Chemical Entities of Biological Interest Ontology, CHEBI_43755))
C5AR1, TACR2, MC4R, OPRL1, AVPR1A, CYP3A4 (PMX53)
MME, ACE (AD015)
MCOLN3, KCNH2, AR (BUTACLAMOL HYDROCHLORIDE)
ALDH5A1, SUCNR1 (SUCCINIC ACID)
ADORA2A, ATAD5 (CV-1808)
BRD3, BRD2, BRD4 (ABBV-744)
ACE2 (DX600)

Collection: DGIdb Drug Targets 2026
